# nucleus

Organism: Candida dubliniensis CD36
Source: Gene Ontology annotations
Aspect: cellular component
Evidence codes: IEA electronic annotation

A membrane-bounded organelle of eukaryotic cells in which chromosomes are housed and replicated. In most cells, the nucleus contains all of the cell's chromosomes except the organellar chromosomes, and is the site of RNA synthesis and processing. In some species, or in specialized cell types, RNA metabolism or DNA replication may be absent.

Genes annotated directly: located in, IEA (133):
- HST1 (histone deacetylase)
- SIN3 (transcriptional regulator)
- CD36_17600 (uncharacterized protein)
- MTW1 (MIND complex subunit)
- TUB4 (gamma-tubulin)
- CDC6 (AAA family ATPase)
- CD36_27380 (uncharacterized protein)
- NOT3 (CCR4-NOT core subunit)
- HAP42 (Hap42p)
- CD36_70460 (uncharacterized protein)
- CD36_18010 (uncharacterized protein)
- RAD23 (Rad23p)
- CD36_01660 (TFIIH complex kinase subunit)
- RCY1 (Rcy1p)
- BUD31 (U2 snRNP complex subunit)
- CD36_21090 (U2 snRNP complex subunit)
- NOT5 (CCR4-NOT core subunit)
- CD36_26080 (uncharacterized protein)
- HIR1 (Hir1p)
- CDC37 (Cdc37p)
- POL5 (DNA-directed DNA polymerase)
- CD36_10400 (cleavage polyadenylation factor subunit)
- TFG1 (transcription factor IIF subunit)
- SMC4 (condensin subunit)
- KIS2 (Kis2p)
- CD36_53420 (uncharacterized protein)
- CD36_24600 (origin recognition complex subunit 2)
- DDC1 (Ddc1p)
- RAD2 (ssDNA endodeoxyribonuclease)
- CD36_71050 (5'-(N(7)-methyl 5'-triphosphoguanosine)-(mRNA) diphosphatase)
- CD36_06840 (chromatin-remodeling ATPase)
- CD36_54250 (transcription elongation factor)
- CD36_43300 (uncharacterized protein)
- CD36_03990 (proteasome regulatory particle lid subunit)
- CD36_13030 (ATP-dependent 3'-5' DNA helicase)
- CD36_54950 (DNA primase subunit)
- CD36_44990 (uncharacterized protein)
- CD36_05460 (uncharacterized protein)
- CAS1 (ATP-dependent DNA helicase)
- ESC4 (Esc4p)
- CD36_51940 (heat shock 9/12 family protein)
- PSF3 (DNA replication protein)
- ASH2 (Ash2p)
- KIN2 (serine/threonine protein kinase)
- ACB1 (long-chain fatty acid transporter)
- CD36_61980 (uncharacterized protein)
- CD36_86770 (NEDD8 ligase)
- CD36_70420 (uncharacterized protein)
- CD36_05760 (serine/threonine protein kinase)
- CD36_32490 (origin recognition complex subunit 5)
- ACO2 (aconitate hydratase)
- DOA1 (Doa1p)
- CD36_09110 (uncharacterized protein)
- RAD3 (TFIIH/NER complex ATP-dependent 5'-3' DNA helicase subunit)
- LIG4 (DNA ligase (ATP))
- CD36_06220 (chromatin-binding protein)
- HST3 (NAD-dependent histone deacetylase)
- RCK2 (serine/threonine protein kinase)
- GLE1 (nucleoporin)
- HAP43 (Hap43p)
- URE2 (Ure2p)
- YCS4 (condensin subunit)
- CD36_80610 (U2 snRNP complex subunit)
- SEC14 (phosphatidylinositol/phosphatidylcholine transfer protein)
- EAF3 (Eaf3p)
- HAP41 (Hap41p)
- CD36_41840 (F-actin-capping protein subunit beta)
- CD36_70070 (uncharacterized protein)
- CD36_71920 (uncharacterized protein)
- RPS23A (40S ribosomal protein uS12)
- ISW2 (DNA translocase)
- EAF7 (Eaf7p)
- CD36_16910 (RNA polymerase specificity factor)
- CD36_24100 (ubiquitin-specific protease)
- CDC68 (chromatin-remodeling protein)
- TSC2 (Tsc2p)
- CD36_51930 (heat shock 9/12 family protein)
- RPA135 (DNA-directed RNA polymerase I core subunit)
- TOR1 (phosphatidylinositol kinase-related protein kinase)
- CD36_81660 (uncharacterized protein)
- POB3 (FACT complex subunit)
- TSR1 (Tsr1p)
- CD36_63060 (pantothenate kinase)
- CD36_05420 (uncharacterized protein)
- CD36_22530 (protein kinase activating protein)
- POL1 (DNA-directed DNA polymerase alpha catalytic subunit)
- POL2 (DNA polymerase epsilon catalytic subunit)
- NAP1 (histone chaperone)
- APN2 (DNA-(apurinic or apyrimidinic site) lyase)
- CD36_83920 (uncharacterized protein)
- MLP1 (Mlp1p)
- SUB2 (ATP-dependent RNA helicase)
- NRP1 (Nrp1p)
- CD36_40850 (Smc5-Smc6 complex subunit)
- CD36_25570 (uncharacterized protein)
- CD36_84700 (DNA topoisomerase 3)
- CD36_07090 (uncharacterized protein)
- RFA2 (Rfa2p)
- CD36_71070 (DNA-directed RNA polymerase III subunit)
- CD36_42310 (cleavage/polyadenylation factor CFT1)
- ORC4 (origin recognition complex subunit 4)
- SWC4 (Swc4p)
- TBF1 (Tbf1p)
- PIF1 (DNA helicase)
- RMS1 (ribosomal lysine N-methyltransferase)
- PAPalpha
- CD36_84350 (uncharacterized protein)
- CD36_54400 (uncharacterized protein)
- CD36_35330 (rRNA-processing protein)
- RRS1 (Rrs1p)
- KAR3 (Kar3p)
- MMS22 (Mms22p)
- CD36_34770 (uncharacterized protein)
- OFD1 (oxidative DNA demethylase)
- SSA2 (Hsp70 family chaperone)
- CD36_06110 (putative ubiquitin-specific protease)
- POL3 (DNA-directed DNA polymerase delta)
- CD36_42830 (putative ubiquitin-protein ligase)
- SMC2 (condensin subunit)
- MTLALPHA1 (putative MTL alpha 1)
- CD36_84550 (RNA-binding protein)
- CD36_11570 (exosome catalytic subunit)
- CD36_26120 (uncharacterized protein)
- CD36_28480 (uncharacterized protein)
- CSM3 (Csm3p)
- CD36_85130 (putative ATP-dependent RNA helicase)
- ESS1 (peptidylprolyl isomerase)
- CD36_10290 (pre-rRNA-processing protein ESF1)
- HAP31 (Hap31p)
- DBF4 (protein serine/threonine kinase activating protein)
- ENP2 (ribosome biosynthesis protein)
- CD36_35100 (U2 snRNP complex subunit)
- CD36_85700 (phosphopantothenate--cysteine ligase)

Further genes annotated to more specific terms (173):
SEN1, CD36_19720, CD36_50180, CD36_84070, MED14, CD36_28630, RPD31, POL30, LSM6, KAP120, CLB4, SLA1, TBP1, CD36_07640, CTA6, MED17, CD36_86080, PDR6, CD36_33130, CD36_87390, CD36_52600, CD36_85510, PRP45, HDA1, CD36_03170,
CD36_11810, HHT2, CD36_10580, RRP6, CD36_82760, CD36_86490, CD36_53300, CD36_63130, MED15, CDC14, HTA3, CD36_60460, PRE6, CD36_29210, POL32, CD36_18520, MED7, CD36_44840, CD36_11670, CD36_46680, CD36_45440, CD36_51780, SMT3, CD36_52900, CKA1,
SOH1, SMD3, MEC1, CD36_21150, CD36_33920, KAR2, TEN1, CD36_19430, CLB2, MEX67, MED18, MED8, CD36_80120, RPS28B, MAD2, HOS2, SWI4, GLE2, TRY2, HRT1, HHT21, CD36_24560, FYV5, HRR25, SKP1,
CD36_86330, CD36_02700, CD36_53050, HAP3, CD36_17420, CD36_50310, CD36_62050, CD36_07690, CD36_04230, SNF5, MED20, TLO1, RNA1, CD36_50820, CD36_31260, MED19, HYS2, CDC54, CD36_86120, CD36_16295, RPP2B, CD36_43590, MED1, CD36_22340, CD36_09090,
CD36_21800, CD36_44570, UBC4, PDS5, CD36_53180, CD36_10560, CD36_23110, SMX4, CD36_81480, VPS22, CWH43, RAD7, CD36_82230, CD36_11930, CD36_72670, TLO2, CD36_13210, MED9, CD36_63730, SMD2, MED10, CD36_54750, CD36_51490, HSP60, CD36_19660,
CRM1, CD36_15180, SKN7, MED11, CD36_20320, CD36_07160, NUP49, TIF34, CD36_01950, PRP8, MED4, CD36_02740, SEH1, ABD1, CD36_17280, DUO1, CD36_05310, SGS1, NSA1, SPC34, ASK1, CD36_03850, CD36_03960, CD36_25270, DNA2,
CDC5, HSP104, CD36_02090, CD36_72250, CD36_41270, CD36_09260, CD36_86790, PMR1, PR26, IPL1, CDC28, CD36_62490, NUP84, CD36_64430, CD36_04720, SNP3, CD36_05450, CD36_73530, CDC53, RAD16, CAP1, MED22, RPN1

Identifier: GO:0005634
Synonyms: cell nucleus
Parent terms: is a intracellular membrane-bounded organelle
Child terms with annotated genes: nuclear envelope (17); nuclear microtubule (1); nuclear lumen (91); nuclear inclusion body (16); mitotic nuclear bridge (3); nuclear protein-containing complex (111); ascospore-type prospore nucleus (1)
